Myotis pilosus: curated Gene Ontology annotations
Source: UniProt-GOA
Evidence codes: ISS sequence or structural similarity

cell surface (cellular component, GO:0009986)
- BMP2 (Bone morphogenetic protein 2): located in, ISS

mitochondrial inner membrane (cellular component, GO:0005743)
- MT-CYB (Cytochrome b): located in, ISS

BMP signaling pathway (biological process, GO:0030509)
- BMP2: involved in, ISS

cardiac epithelial to mesenchymal transition (biological process, GO:0060317)
- BMP2: involved in, ISS

cardiocyte differentiation (biological process, GO:0035051)
- BMP2: involved in, ISS

epithelial to mesenchymal transition (biological process, GO:0001837)
- BMP2: involved in, ISS

heart development (biological process, GO:0007507)
- BMP2: involved in, ISS

heart induction (biological process, GO:0003129)
- BMP2: involved in, ISS

lung vasculature development (biological process, GO:0060426)
- BMP2: involved in, ISS

mesenchymal cell differentiation (biological process, GO:0048762)
- BMP2: involved in, ISS

negative regulation of DNA-templated transcription (biological process, GO:0045892)
- BMP2: involved in, ISS

negative regulation of cardiac muscle cell differentiation (biological process, GO:2000726)
- BMP2: involved in, ISS

negative regulation of cell cycle (biological process, GO:0045786)
- BMP2: involved in, ISS

negative regulation of cell population proliferation (biological process, GO:0008285)
- BMP2: involved in, ISS

negative regulation of transcription by RNA polymerase II (biological process, GO:0000122)
- BMP2: acts upstream of, ISS

osteoblast differentiation (biological process, GO:0001649)
- BMP2: involved in, ISS

positive regulation of SMAD protein signal transduction (biological process, GO:0060391)
- BMP2: involved in, ISS

positive regulation of apoptotic process (biological process, GO:0043065)
- BMP2: involved in, ISS

positive regulation of bone mineralization (biological process, GO:0030501)
- BMP2: involved in, ISS

positive regulation of bone mineralization involved in bone maturation (biological process, GO:1900159)
- BMP2: involved in, ISS

positive regulation of cartilage development (biological process, GO:0061036)
- BMP2: involved in, ISS

positive regulation of ossification (biological process, GO:0045778)
- BMP2: involved in, ISS

positive regulation of phosphatase activity (biological process, GO:0010922)
- BMP2: involved in, ISS

positive regulation of protein phosphorylation (biological process, GO:0001934)
- BMP2: involved in, ISS

positive regulation of transcription by RNA polymerase II (biological process, GO:0045944)
- BMP2: involved in, ISS

telencephalon development (biological process, GO:0021537)
- BMP2: involved in, ISS

BMP receptor binding (molecular function, GO:0070700)
- BMP2: enables, ISS

phosphatase activator activity (molecular function, GO:0019211)
- BMP2: enables, ISS
